Organism: Homo sapiens
Source: Enrichr library GlyGen Glycosylated Proteins 2022
Set type: proteins carrying a glycan
Resource: https://www.glygen.org/

Genes (18):
C1RL C3 CACNA2D1 CD4 DSG2 F5 IL13RA1 JCHAIN KLK3 LAMC1 LRG1 MET MGAM OSMR PLOD2 PTBP2 TNFRSF21 TRAF3IP2

Gene set: G34730YF
